Organism: Mus musculus
Source: Gene Ontology annotations
Aspect: molecular function
Evidence codes: EXP inferred from experiment; IEA electronic annotation; ISO sequence orthology; ISS sequence or structural similarity

Genes annotated directly (4):
- Cybb (cytochrome b-245, beta polypeptide): enables, ISS; IEA; ISO
- Nox1: enables, EXP PMID:12473664; EXP PMID:16724959; ISO; IEA
- Nox3: enables, EXP PMID:15326186; EXP PMID:17140397; IEA; ISO
- Nox4: enables, EXP PMID:10869423; EXP PMID:11098048; EXP PMID:15638999; ISO; 1 more

GO term: superoxide-generating NADPH oxidase activity
Catalysis of the reaction: NADPH + 2 O2 = H+ + NADP+ + 2 superoxide.
Identifier: GO:0106292
Parent terms: is a superoxide-generating NAD(P)H oxidase activity
